Organism: Homo sapiens
Source: Enrichr library Rare Diseases GeneRIF ARCHS4 Predictions
Set type: genes associated with a disease
Resource: https://www.ncbi.nlm.nih.gov/gene/about-generif

Genes (200):
UGT2B7 SERPINA10 CFB ENTPD5 RP11-400G3.5 ITIH4 RARRES2 APOC4-APOC2 ACSM5 C2 C8G ITIH3 GYS2 EPHX1 HAO2 SLC2A2 DMPK GLYAT ADH4 HGFAC SERPINC1 ALDH1L1 ORM1 F9 FMO5
MAT1A C5 HPN C8A F2 ANG LRG1 HPR E4F1 TMPRSS6 ABCC6 NR1I2 SDS OTC ADH1C ECHDC2 OR6L2P RP4-608O15.3 UGT2B10 CYP4A11 AGXT ADH6 C6 APOF A1CF
ACOT12 ABCB4 UGT1A4 CYP2E1 AOX1 UGT2B15 APOC2 HP APOC1 MTND4P20 CIMAP1B ANGPTL3 GLYATL1 SLC38A3 CPB2 SLC17A4 ALDH4A1 ARHGDIA AMBP APOH DMGDH PLG PGLYRP2 F12 HPX
ACP4 UGT1A1 ADH1A SAA4 F7 H6PD KNG1 HNF4A ADH1B CYP8B1 TNS2 PON1 APOC3 NAT2 CP ACOX2 GPT AKR1C4 SLCO1B1 AADAC HPD CFHR5 CYP2A6 INHBC PAH
SERPINA1 MBL2 C3 CYP2D6 SERPINA4 C4A SLC22A10 HGD MAOB DPYS GLYCTK ORM2 C4BPA AMDHD1 GBP7 F11 RGN ACSM2B CFHR4 SEC14L2 CFHR1 SEC16B PCK1 HAO1 FGA
CFHR2 PROC LPA ASL AJM1 CYP2C19 G6PC1 FMO3 CYP2C9 TDO2 C1RL MASP2 UGT1A3 CYP4F2 F13B IFFO1 MTARC2 HABP2 ABCB11 GGCX SLC28A1 BHMT C1R RP5-966M1.6 HSD17B6
C9 AKR1C8 BAAT CYP4A22 CFHR3 IGFALS BHMT2 SLC22A7 NR1H4 FGB SLC25A47 TAT EHHADH APCS AGXT2 APOA5 UGT1A9 C1S CYP2B6 CYP2C18 TMT1A PLGLB2 HRG C3P1 GJB1
ARG1 CFI FGL1 SLC22A1 MST1 ALB FGG A1BG SERPING1 UGT2B4 UROC1 RP11-69H7.2 MLXIPL FCN2 CES1 CYP2C8 FTCD AFM C8B GCKR ITIH1 VTN ACSM2A ABCG8 ASGR2

Gene list: Central serous chorioretinopathy
